Organism: Homo sapiens
Source: Harmonizome
Sets of proteins targeted by drugs by data aggregation

MEDI-578: NGF
TCN-201: GRIN2A
ANTI-PD1 MONOCLONAL ANTIBODY: EGFR
PKI-179: PTEN, MTOR, PIK3CA
DIHYDRO-OBLIQUIN: HSD17B10
BMS-193884: EDNRB, EDNRA
S5A1: SSTR5
TOMELUKAST: VDR, CYP3A4
A-71915: NPR1
COMPOUND 5G [PMID: 21571530]: SUCNR1
BETAINE HYDROCHLORIDE: EHMT2
ISIS-2503: HRAS
COMPOUND 3 [PMID: 14640538]: CPM, CPN1, CPB1, CPB2
RIPK3 INHIBITOR 42: RIPK3, RIPK1
CDK1 INHIBITOR: CDK1
PD1 INHIBITOR: MBD4, HAVCR2
CHLORMEZANONE: TSPO
UROCORTIN 1: CRHR2, CRHR1
JAK INHIBITOR 20A: JAK1, TYK2, JAK3, JAK2
[L-TYR8]CYN 154806: SSTR4, SSTR1, SSTR3, SSTR5, SSTR2
MPI-0485520: IKBKE, TBK1
RASAGILINE TARTRATE: MAOB
CINACALCET HYDROCHLORIDE: CASR, PPARD
ARGATROBAN: F2, F2R
  An alpha-N-substituted L-arginine that has formula C23H36N6O5S. (Chemical Entities of Biological Interest Ontology, CHEBI_48720)
RLF-(A11-B10)-ISOPEPTIDE AMIDEA26 (XA11-B10): RXFP2
DNA METHYLTRANSFERASE INHIBITOR: STAT4
[11C]MMTP: GRM1
COMPOUND 48 [PMID: 25815140]: SLC28A2
PRIMAQUINE PHOSPHATE: THRB, USP1
MK-7110: SIGLEC10

Collection: DGIdb Drug Targets 2026
